Mustela sp.: curated Gene Ontology annotations
Source: UniProt-GOA
Evidence codes: ISS sequence or structural similarity

membrane (cellular component, GO:0016020)
- Q28531 (TGF-beta receptor type-1): located in, ISS

transforming growth factor beta binding (molecular function, GO:0050431)
- Q28531: enables, ISS

transforming growth factor beta receptor activity, type I (molecular function, GO:0005025)
- Q28531: enables, ISS

activin receptor signaling pathway (biological process, GO:0032924)
- Q28531: involved in, ISS

cardiac epithelial to mesenchymal transition (biological process, GO:0060317)
- Q28531: involved in, ISS

endothelial cell activation (biological process, GO:0042118)
- Q28531: involved in, ISS

heart development (biological process, GO:0007507)
- Q28531: involved in, ISS

intracellular signal transduction (biological process, GO:0035556)
- Q28531: involved in, ISS

mesenchymal cell differentiation (biological process, GO:0048762)
- Q28531: involved in, ISS

positive regulation of DNA-templated transcription (biological process, GO:0045893)
- Q28531: involved in, ISS

positive regulation of endothelial cell proliferation (biological process, GO:0001938)
- Q28531: involved in, ISS

positive regulation of gene expression (biological process, GO:0010628)
- Q28531: involved in, ISS

regulation of epithelial to mesenchymal transition (biological process, GO:0010717)
- Q28531: involved in, ISS

regulation of gene expression (biological process, GO:0010468)
- Q28531: involved in, ISS

transforming growth factor beta receptor signaling pathway (biological process, GO:0007179)
- Q28531: involved in, ISS
